Organism: Canis lupus familiaris
Source: Gene Ontology annotations
Aspect: biological process
Evidence codes: IBA biological aspect of ancestor; IEA electronic annotation; ISS sequence or structural similarity

Genes annotated directly (3):
- BOLA2B (bolA family member 2B): involved in, IEA; IBA
- HAMP (hepcidin antimicrobial peptide): involved in, IEA; IBA
- MYC (MYC proto-oncogene, bHLH transcription factor): involved in, ISS

Genes annotated directly: involved in, IEA (39):
A0A8I3MXD9, A0A8I3NVC2, A0A8I3NVK3, A0A8I3P3K6, A0A8I3P4S2, A0A8I3PJ77, A0A8I3S221, ATP13A2, ATP6AP1, ATP6V0A2, ATP6V0D1, ATP6V1A, ATP6V1G1, B2M, EGLN1, ERFE, FBXL5, FTH1, FTL, FXN, GDF2, GLRX3, HEPHL1, HJV, HMOX1,
LOC102154317, LOC119868428, LOC119877428, LOC119878918, LOC484507, LOC608550, NCOA4, NDFIP1, NUBP1, SMAD4, SMAD5, TFR2, TFRC, VMA12

Genes annotated directly: involved in, IBA (6):
A0A8I3MXI0, A0A8I3NLQ4, ACO1, CISD1, IREB2, SLC11A2

Genes annotated directly: involved in, IBA; IEA (6):
- ABCB7 (ATP binding cassette subfamily B member 7)
- SLC11A1 (solute carrier family 11 member 1)
- ISCU (iron-sulfur cluster assembly enzyme)
- SCARA5 (scavenger receptor class A member 5)
- CYBRD1 (cytochrome b reductase 1)
- FRRS1 (ferric chelate reductase 1)

Further genes annotated to more specific terms (1):
SLC39A8

GO term: intracellular iron ion homeostasis
A homeostatic process involved in the maintenance of a steady state level of iron ions within a cell.
Identifier: GO:0006879
Synonyms: cellular iron ion homeostasis
Parent terms: is a intracellular monoatomic cation homeostasis; is a inorganic ion homeostasis
Child terms with annotated genes: iron import into cell (3)
